Organism: Homo sapiens
Source: Probes & Drugs

Targets (8):
- AKT1 (AKT serine/threonine kinase 1): inducer
- CCND1 (cyclin D1): antagonist
- CDKN1A (cyclin dependent kinase inhibitor 1A): activator
- IKBKB (inhibitor of nuclear factor kappa B kinase subunit beta): inducer
- JUN (Jun proto-oncogene, AP-1 transcription factor subunit): inducer
- MAPK1 (mitogen-activated protein kinase 1): inducer
- MAPK3 (mitogen-activated protein kinase 3): inducer
- TXNRD1 (thioredoxin reductase 1): inhibitor

Compound: ARSENIC TRIOXIDE
